Relations of Homo sapiens LTF in curated interaction databases, through Pathway Commons

LTF interacts with ACE2 (BioGRID) [PMID 35628247]; AEBP2 (IntAct/BioGRID) [PMID 27705803]; AGPAT1 (BioGRID) [PMID 33961781]; APCDD1 (IntAct/BioGRID) [PMID 28514442]; APP (BIND); ARHGAP11A (IntAct/BioGRID) [PMID 32203420]; ATF2 (BIND) [PMID 15546613]; ATP11C (BioGRID) [PMID 33961781]; BIRC3 (BioGRID) [PMID 30948266]; CALM1 (IntAct/BioGRID/HPRD) [PMID 1544444]; CALM2 (IntAct/BioGRID/HPRD) [PMID 1544444]; CALM3 (IntAct/BioGRID/HPRD) [PMID 1544444]; CCDC148 (IntAct/BioGRID) [PMID 26186194, 28514442, 33961781]; CCNF (BioGRID) [PMID 33729478]; CCP110 (IntAct) [PMID 35709258]; CCR1 (BioGRID) [PMID 33961781]; CD14 (BioGRID/HPRD) [PMID 11083760]; CD177 (IntAct) [PMID 21193407]; CDK15 (IntAct/BioGRID) [PMID 28514442, 33961781]; CDK5RAP3 (IntAct) [PMID 17353931]; CDKL3 (IntAct/BioGRID) [PMID 32707033]; CEBPA (BIND) [PMID 15588942]; CEBPD (BIND) [PMID 15588942]; CEBPE (BIND) [PMID 15588942]; CEL (HPRD) [PMID 3995055].
LTF interacts with CFTR (IntAct/BioGRID) [PMID 26618866]; CHD3 (BioGRID) [PMID 28977666]; CHD4 (BioGRID) [PMID 28977666]; CLK1 (IntAct/BioGRID) [PMID 32707033]; CLU (BioGRID) [PMID 17567961]; CP (BioGRID/HPRD) [PMID 10666301]; CREBBP (BIND) [PMID 15619633]; CSNK2A2 (BioGRID) [PMID 35271311]; CYB5A (BIND) [PMID 8069634]; CYLD (BioGRID) [PMID 27591049]; CYP3A43 (BioGRID) [PMID 33961781]; DDX19B (IntAct/BioGRID) [PMID 26186194, 28514442]; DDX24 (BioGRID) [PMID 35864588]; DDX31 (IntAct/BioGRID) [PMID 28514442, 33961781]; DDX39B (BioGRID) [PMID 32989256]; DDX3X (BioGRID) [PMID 34445801]; DHRS12 (BioGRID) [PMID 33961781]; DHX30 (IntAct/BioGRID) [PMID 28514442]; DNMT1 (BIND) [PMID 15688037]; DNMT3A (BIND) [PMID 15688037]; DNMT3B (BIND) [PMID 15688037]; DYNLL1 (IntAct/BioGRID) [PMID 20360068]; E2F1 (BIND) [PMID 10766737, 11799067]; E2F2 (BIND) [PMID 10766737]; E2F3 (BIND) [PMID 10766737].
LTF interacts with E2F4 (BIND) [PMID 10766737, 11799067, 15525513, 15782160]; EBF2 (BioGRID) [PMID 33961781]; EGFL8 (BioGRID) [PMID 33961781]; ELOA2 (BioGRID) [PMID 33961781]; ELP3 (BIND) [PMID 15616580]; EPHA4 (IntAct/BioGRID) [PMID 35384245]; EPPIN (BioGRID) [PMID 17567961]; EPPIN-WFDC6 (BioGRID) [PMID 17567961]; ERO1A (BioGRID) [PMID 33961781]; FANCD2 (BioGRID) [PMID 31180492]; FCN1 (BioGRID) [PMID 33961781]; FKBP14 (BioGRID) [PMID 33961781]; FN3KRP (IntAct/BioGRID) [PMID 26186194, 28514442, 33961781]; FNDC5 (BioGRID) [PMID 33961781]; FOXN3 (BioGRID) [PMID 33961781]; FRMD1 (IntAct/BioGRID) [PMID 28514442, 33961781]; GALR3 (BioGRID) [PMID 33961781]; GJB5 (BioGRID) [PMID 33961781]; GLRX (BioGRID) [PMID 33961781]; GNG8 (BioGRID) [PMID 33961781]; GOLGA8A (BioGRID) [PMID 33961781]; GOT1 (BioGRID) [PMID 33961781]; GSK3A (IntAct/BioGRID) [PMID 30824926]; GSK3B (IntAct/BioGRID) [PMID 30824926]; H3-4 (BIND) [PMID 15619633, 16025112].
LTF interacts with H4C1 (BIND) [PMID 15688037]; H4C11 (BIND) [PMID 15688037]; H4C12 (BIND) [PMID 15688037]; H4C13 (BIND) [PMID 15688037]; H4C14 (BIND) [PMID 15688037]; H4C15 (BIND) [PMID 15688037]; H4C16 (BIND) [PMID 15688037]; H4C2 (BIND) [PMID 15688037]; H4C3 (BIND) [PMID 15688037]; H4C4 (BIND) [PMID 15688037]; H4C5 (BIND) [PMID 15688037]; H4C6 (BIND) [PMID 15688037]; H4C8 (BIND) [PMID 15688037]; H4C9 (BIND) [PMID 15688037]; HBM (IntAct/BioGRID) [PMID 28514442, 33961781]; HDAC1 (BIND) [PMID 15619633, 15688037]; HDAC2 (BIND) [PMID 15619633]; HDAC3 (BIND) [PMID 15619633]; HDAC4 (BIND) [PMID 15619633]; HDAC5 (BIND) [PMID 15619633]; HES1 (BIND) [PMID 15546612]; HSF1 (BioGRID) [PMID 36339263]; HTN3 (BioGRID) [PMID 26544073]; ICE2 (IntAct/BioGRID) [PMID 26186194, 28514442, 33961781]; IRAK2 (IntAct/BioGRID) [PMID 32707033].
LTF interacts with ITLN1 (HPRD) [PMID 11313366]; ITLN2 (BioGRID) [PMID 33961781]; JUN (BIND) [PMID 15546613]; KAT2B (BIND) [PMID 15616580]; KDM1A (BioGRID) [PMID 24981860]; KLK10 (BioGRID) [PMID 33961781]; KPNA4 (IntAct) [PMID 22810585]; KRT25 (BIND) [PMID 15546612]; LCN1 (HPRD) [PMID 10558865]; LOXL2 (BioGRID) [PMID 31409639]; LRP1 (HPRD) [PMID 1464627]; LRRC17 (BioGRID) [PMID 33961781]; LRRC8E (BioGRID) [PMID 33961781]; LYZ (BioGRID/HPRD) [PMID 9359845]; MAGEB4 (BioGRID) [PMID 33961781]; MAK (IntAct/BioGRID) [PMID 32707033]; MALAT1 (BioGRID) [PMID 28973437]; MAPK15 (IntAct/BioGRID) [PMID 23602568]; MAPT (IntAct) [PMID 35063084]; MECP2 (BIND) [PMID 14633992]; METTL14 (IntAct/BioGRID) [PMID 29507755]; METTL3 (IntAct/BioGRID) [PMID 29507755]; MPO (BioGRID) [PMID 24981860]; MUC7 (BioGRID/HPRD) [PMID 12766201]; MYC (BioGRID) [PMID 29467282].
LTF interacts with NCL (IntAct) [PMID 21575138]; NDN (IntAct/BioGRID) [PMID 32529326]; NEDD4L (BioGRID) [PMID 32811647]; NINL (BioGRID) [PMID 26485645]; NTRK1 (BioGRID) [PMID 25921289]; OASL (IntAct) [PMID 30833792]; OCRL (IntAct/BioGRID) [PMID 32203420]; OR13C3 (BioGRID) [PMID 33961781]; PHF21B (IntAct/BioGRID) [PMID 24981860]; PIAS2 (BIND) [PMID 15580267]; PIGA (IntAct/BioGRID) [PMID 28514442]; PIK3CA (IntAct/BioGRID) [PMID 34591612]; PMEPA1 (BioGRID) [PMID 33961781]; PMS1 (BioGRID) [PMID 33961781]; POLL (IntAct/BioGRID) [PMID 26186194, 28514442, 33961781]; POLR2A (BIND) [PMID 15546612]; PPCS (BioGRID) [PMID 33961781]; PRAP1 (IntAct/BioGRID) [PMID 28514442]; PRKN (BioGRID) [PMID 32929329]; PRKX (BioGRID) [PMID 33961781]; PRTN3 (BioGRID) [PMID 24981860]; RANBP9 (BioGRID) [PMID 35833506]; RASL11B (BioGRID) [PMID 33961781]; RBL2 (BIND) [PMID 15525513]; RBPJ (BIND) [PMID 15546612].
LTF interacts with RCOR1 (BioGRID) [PMID 24981860]; RCOR3 (BioGRID) [PMID 24981860]; REST (BIND) [PMID 15035981]; RHBDD1 (BioGRID) [PMID 33961781]; RIBC1 (BioGRID) [PMID 33961781]; RNF4 (BioGRID) [PMID 29180619]; RNF40 (BioGRID) [PMID 24981860]; RNF8 (BioGRID) [PMID 35831895]; S100A8 (BioGRID) [PMID 24981860]; S100A9 (BioGRID) [PMID 24981860]; SAMHD1 (BioGRID) [PMID 31797533]; SARAF (BioGRID) [PMID 33961781]; SCYL1 (IntAct/BioGRID) [PMID 32707033]; SFXN4 (BioGRID) [PMID 33961781]; SGK1 (IntAct/BioGRID) [PMID 17353931]; SIRPG (IntAct/BioGRID) [PMID 26186194, 28514442]; SIRT7 (BioGRID) [PMID 22586326]; SLITRK2 (BioGRID) [PMID 33961781]; SMARCA4 (BIND) [PMID 15035981, 15616580]; SMARCA5 (BIND) [PMID 15616580]; SMARCC2 (BIND) [PMID 15035981]; SMIM8 (BioGRID) [PMID 33961781]; SNF8 (BioGRID) [PMID 33961781]; SNX27 (IntAct/BioGRID) [PMID 28514442, 33961781]; SP1 (BIND) [PMID 15619633].
LTF interacts with SP3 (BIND) [PMID 15619633]; SPNS3 (BioGRID) [PMID 33961781]; SRPK1 (IntAct/BioGRID) [PMID 32707033]; SSUH2 (BioGRID) [PMID 33961781]; STK11 (BioGRID) [PMID 33961781]; STK4 (IntAct) [PMID 23386615]; SUPT16H (BIND) [PMID 15546612]; TET2 (BioGRID) [PMID 29735542]; TEX14 (IntAct/BioGRID) [PMID 32707033]; TIMM10 (BioGRID) [PMID 33961781]; TMEM176B (BioGRID) [PMID 33961781]; TMEM237 (IntAct/BioGRID) [PMID 26186194, 28514442]; TRIM33 (BioGRID) [PMID 36261009]; TRIM67 (BioGRID) [PMID 36215168]; TWF1 (BioGRID) [PMID 33961781]; UBC (BioGRID) [PMID 23314748]; UNC93B1 (IntAct/BioGRID) [PMID 30833792]; USB1 (BioGRID) [PMID 33961781]; USP7 (BioGRID) [PMID 36243803]; WDR5 (BioGRID) [PMID 33022573]; WWP2 (BioGRID) [PMID 25071155]; ZFP36L2 (BioGRID) [PMID 29449217]; ZNF250 (IntAct/BioGRID) [PMID 26186194, 28514442]; ZNF598 (BioGRID) [PMID 28685749].
LTF is in a complex with CP (CORUM) [PMID 17511605]; MPO (CORUM) [PMID 17511605].